Human immunodeficiency virus type 1 (Z-84 ISOLATE): curated Gene Ontology annotations
Source: UniProt-GOA
Evidence codes: ISS sequence or structural similarity

host cell plasma membrane (cellular component, GO:0020002)
- env (Envelope glycoprotein gp160): located in, ISS

clathrin-dependent endocytosis of virus by host cell (biological process, GO:0075512)
- env: involved in, ISS

fusion of virus membrane with host plasma membrane (biological process, GO:0019064)
- env: involved in, ISS

viral protein processing (biological process, GO:0019082)
- env: involved in, ISS

virion attachment to host cell (biological process, GO:0019062)
- env: involved in, ISS
